Meier-Gorlin syndrome 3
Danio rerio, Alliance of Genome Resources disease annotations

A Meier-Gorlin syndrome that has material basis in homozygous or compound heterozygous mutation in the ORC6 gene on chromosome 16q11.

Identifier: DOID:0080514
Synonyms: MGORS3; ORC6-RELATED CONDITION
Parent terms: is a autosomal recessive disease; is a Meier-Gorlin syndrome
Evidence codes: IEA electronic annotation

Associated genes (1):
- orc6 (origin recognition complex, subunit 6): implicated via orthology, IEA based on ORC6 (Hsa), Orc6 (Dme)
